Compound: SL 0101-1
Species: Homo sapiens
Database: Probes & Drugs

Targets (4):
- CYP2D6 (cytochrome P450 family 2 subfamily D member 6 (gene/pseudogene)): biochemical pActivity 4.3
- CYP3A4 (cytochrome P450 family 3 subfamily A member 4): biochemical pActivity 4.69
- RPS6KA1 (ribosomal protein S6 kinase A1): biochemical pActivity 7.05
- RPS6KA3 (ribosomal protein S6 kinase A3): biochemical pActivity 6.74; cellular pActivity 6.23
